Weill-Marchesani syndrome
Homo sapiens, Alliance of Genome Resources disease annotations

A syndrome characterized by short stature, brachycephaly and other facial abnormalities, brachydactyly, joint stiffness and distinctive ocular abnormalities.

Identifier: DOID:0050475
Synonyms: congenital mesodermal dysmorphodystrophies; congenital mesodermal dysmorphodystrophy; congenital mesodermal dystrophy; Marchesani Syndrome; Marchesani-Weill syndromes; spherophakia brachymorphia syndrome
Parent terms: is a autosomal genetic disease; is a syndrome; is a Hereditary Eye Diseases; is a Multiple Abnormalities; is a Dwarfism
Child terms with annotated genes: Weill-Marchesani syndrome 1 (1); Weill-Marchesani syndrome 2 (1); Weill-Marchesani syndrome 3 (1); Weill-Marchesani syndrome 4 (1)
Evidence codes: IAGP association of genotype and phenotype; IEA electronic annotation; IEP expression pattern

Associated genes (4):
- ADAMTS17 (ADAM metallopeptidase with thrombospondin type 1 motif 17): implicated via orthology, IEA based on Adamts17 (Mmu)
- TNF (tumor necrosis factor): marker, IEP PMID:15223607
- FBN1 (fibrillin 1): implicated via orthology, IEA based on Fbn1 (Mmu) | implicated, IAGP PMID:12525539
- ADAMTS10 (ADAM metallopeptidase with thrombospondin type 1 motif 10): implicated via orthology, IEA based on Adamts10 (Mmu)

Further genes annotated to more specific terms (1):
- LTBP2 (latent transforming growth factor beta binding protein 2)
